# increased neurotransmitter release

Organism: Mus musculus
Source: Mouse Genome Informatics, Mammalian Phenotype annotations of single-gene genotypes

increased production or release of endogenous signaling molecules normally secreted by neurons that alter the behavior of neurons or effector cells

Genes whose perturbation gives this phenotype (4):
- Rbfox3 (RNA binding protein, fox-1 homolog (C. elegans) 3): Rbfox3<tm1a(EUCOMM)Hmgu>/Rbfox3<tm1a(EUCOMM)Hmgu> PMID:26619789
- Pclo (piccolo (presynaptic cytomatrix protein)): Pclo<tm1.1Mver>/Pclo<tm1.1Mver> PMID:26045179
- Chrd (chordin): Chrd<tm1Emdr>/Chrd<tm1Emdr> PMID:17634368
- Entpd1 (ectonucleoside triphosphate diphosphohydrolase 1): Entpd1<tm1Djp>/Entpd1<tm1Djp> PMID:17565006

Identifier: MP:0008921
Parent terms: is a abnormal neurotransmitter secretion
